Organism: Arabidopsis thaliana
Source: Gene Ontology annotations
Aspect: cellular component
Evidence codes: IBA biological aspect of ancestor

Genes annotated directly (2):
- AT1G19660 (Wound-responsive family protein): part of, IBA
- BBD1 (bifunctional nuclease in basal defense response 1): part of, IBA

GO term: VCB complex
A protein complex that possesses ubiquitin ligase activity; the complex is usually pentameric; for example, in mammals the subunits are pVHL, elongin B, elongin C, cullin-2 (Cul2), and Rbx1.
Identifier: GO:0030891
Synonyms: pVHL-elongin C-elongin B complex; VHL complex; von Hippel-Lindau tumor suppressor complex
Parent terms: is a cytoplasmic ubiquitin ligase complex
